Organism: Homo sapiens
Source: Harmonizome dataset Rummagene Transcription Factor Associations 2026
Set type: transcription factor
Association: gene-transcription factor associations from automated text-mining of biomedical literature
Measurement: association by text-mining

Genes (47):
HLA-DQA1, S100A13, ANXA2, HLA-DPA1, RHOA, PCBP1, SOD1, HLA-DMB, NCOR2, ELOB, CD53, VASP, HLA-DRB5, RAC1, GNB2, MYH9, CD247, GMFG, LTB, ITGB1, LCK, CD3G, LAT, GZMM, HLA-DRB1,
GNAI2, IL32, BCL2A1, HLA-DRA, VIM, CD37, UBXN1, FYN, HLA-DQB1, HCST, TPSB2, CD3D, CEBPD, CD3E, UCP2, CD81, CD48, IFITM3, NAMPT, CEBPB, COX5B, ITGB2

Gene set: PMC11998079-Supplementary_Data2.pdf-107-REL_REL
Study: PMC11998079
